Organism: Mus musculus
Source: MSigDB 2026.2.Mm, Mammalian Phenotype Ontology

Members (53):
- Ak7 (adenylate kinase 7)
- Ak9 (adenylate kinase 9)
- Ap1b1 (adaptor protein complex AP-1, beta 1 subunit)
- Arl6 (ADP-ribosylation factor-like 6)
- Bbof1 (basal body orientation factor 1)
- Bicc1 (BicC family RNA binding protein 1)
- Ccdc39 (coiled-coil domain containing 39)
- Cdk20 (cyclin dependent kinase 20)
- Cfap45 (cilia and flagella associated protein 45)
- Cfap54 (cilia and flagella associated protein 54)
- Cimap3 (ciliary microtubule associated protein 3)
- Ciroz (ciliated left-right organizer protein containing ZP-N domains)
- Cluap1
- Clxn (calaxin)
- Cnbd2 (cyclic nucleotide binding domain containing 2)
- Daw1 (dynein assembly factor with WDR repeat domains 1)
- Dnaaf11 (dynein axonemal assembly factor 11)
- Dnaaf2 (dynein, axonemal assembly factor 2)
- Dnaaf3 (dynein, axonemal assembly factor 3)
- Dnaaf4 (dynein axonemal assembly factor 4)
- Dnaaf5 (dynein, axonemal assembly factor 5)
- Dnah11 (dynein, axonemal, heavy chain 11)
- Dnah5 (dynein, axonemal, heavy chain 5)
- Dnai1 (dynein axonemal intermediate chain 1)
- Dnai2 (dynein axonemal intermediate chain 2)
- Drc1 (dynein regulatory complex subunit 1)
- Efhc1 (EF-hand domain (C-terminal) containing 1)
- Foxj1 (forkhead box J1)
- Gas8
- Hoatz (HOATZ cilia and flagella associated protein)
- Hydin (HYDIN, axonemal central pair apparatus protein)
- Ift46 (intraflagellar transport 46)
- Invs (inversin)
- Kif3a (kinesin family member 3A)
- Mks1 (MKS transition zone complex subunit 1)
- Nme7 (NME/NM23 family member 7)
- Noto (notochord homeobox)
- Odad2 (outer dynein arm docking complex subunit 2)
- Odad3 (outer dynein arm docking complex subunit 3)
- Odad4 (outer dynein arm complex subunit 4)
- Pcsk5 (proprotein convertase subtilisin/kexin type 5)
- Pdcd6ip (programmed cell death 6 interacting protein)
- Pierce1 (piercer of microtubule wall 1)
- Pierce2 (piercer of microtubule wall 2)
- Pkd1 (polycystin 1, transient receptor potential channel interacting)
- Ropn1l (ropporin 1-like)
- Rsph9 (radial spoke head 9 homolog (Chlamydomonas))
- Spag17 (sperm associated antigen 17)
- Spef2 (sperm flagellar 2)
- Tekt2 (tektin 2)
- Ttll1 (tubulin tyrosine ligase-like 1)
- Ulk4 (unc-51-like kinase 4)
- Zmynd10 (zinc finger, MYND domain containing 10)

Gene list: MP_ABNORMAL_CILIUM_PHYSIOLOGY
any functional anomaly of the specialized eukaryotic organelle that consists of a filiform extrusion of the cell surface; each cilium is bounded by an extrusion of the cytoplasmic (plasma) membrane, and contains a regular longitudinal array of microtubules, anchored basally in a centriole
Exact source: MP:0013208
